Organism: Homo sapiens
Source: MSigDB 2026.2.Hs, GO molecular function

Members (16):
DGKQ, PRKD3, PKN1, PRKCA, PRKCE, PRKCQ, PRKCB, PRKD2, PRKD1, PRKCH, PRKCI, PKN3, PRKCZ, PRKCG, PKN2, PRKCD

Set: GOMF_DIACYLGLYCEROL_DEPENDENT_SERINE_THREONINE_KINASE_ACTIVITY
diacylglycerol-dependent serine/threonine kinase activity
Exact source: GO:0004697
